# tissue development

Organism: Mus musculus
Source: miEAA, miRPathDB GO Biological process mature

microRNAs (5):
mmu-miR-669m-3p, mmu-miR-135b-5p, mmu-miR-135a-5p, mmu-miR-466n-3p, mmu-miR-133b-3p
